# fibrillar collagen trimer

Organism: Homo sapiens
Source: Gene Ontology annotations
Aspect: cellular component
Evidence codes: IDA direct assay; IEA electronic annotation

Any triple helical collagen trimer that forms fibrils.

Genes annotated directly (1):
- LUM (lumican): part of, IDA PMID:10734230

Genes annotated directly: part of, IEA (5):
COL3A1, COL5A2, COL2A1, COL1A1, COL27A1

Further genes annotated to more specific terms (6):
- COL11A1 (collagen type XI alpha 1 chain)
- COL11A2 (collagen type XI alpha 2 chain)
- COL1A2 (collagen type I alpha 2 chain)
- COL24A1 (collagen type XXIV alpha 1 chain)
- COL5A1 (collagen type V alpha 1 chain)
- COL5A3 (collagen type V alpha 3 chain)

Identifier: GO:0005583
Parent terms: is a collagen trimer; is a extracellular protein-containing complex; part of fibrillar collagen complex
Child terms with annotated genes: collagen type I trimer (2); collagen type II trimer (1); collagen type III trimer (1); collagen type V trimer (3); collagen type XI trimer (5); collagen type XXIV trimer (1); collagen type XXVII trimer (1)
